Organism: Homo sapiens
Source: Harmonizome
Gene-disease associations curated from genetic association studies

angiographic coronary artery disease: APOE
  disease cluster belonging to disease group cardiovascular (Genetic Association Database)
lipids; c-reactive protein; obesity; glucose; leptin: IL6
  disease cluster belonging to disease group metabolic (Genetic Association Database)
jaw diseases; multiple myeloma; osteonecrosis: CYP2C8
  disease cluster belonging to disease group cancer (Genetic Association Database)
corneal dystrophies, hereditary; hereditary corneal dystrophy: TGFB1
  disease cluster belonging to disease group vision (Genetic Association Database)
cadaver; coronary disease; coronary heart disease; myocardial infarction: LTA, TNF
  disease cluster belonging to disease group unknown (Genetic Association Database)
squamous cell carcinomas of the head and neck (scchn) and breast cancer: ERCC2
  disease cluster belonging to disease group cancer (Genetic Association Database)
cystadenocarcinoma, serous; ovarian neoplasms: BRAF, KRAS, TP53
  disease cluster belonging to disease group cancer (Genetic Association Database)
microsatellite instability; stomach neoplasms: TP53
  disease cluster belonging to disease group cancer (Genetic Association Database)
deafness;: GJB2
  A decreased magnitude of the sensory perception of sound. (Human Phenotype Ontology, HP_0000365)
cleft lip; cleft palate; prenatal exposure delayed effects: GSTM1, GSTT1, IRF6
  disease cluster belonging to disease group developmental (Genetic Association Database)
hdac inhibitor-induced growth arrest.: HDAC9
  disease cluster belonging to disease group other (Genetic Association Database)
alpha 1-antitrypsin deficiency; cystic fibrosis; mycobacterium infections: CFTR
  disease cluster belonging to disease group unknown (Genetic Association Database)
fibrosis; lung diseases, interstitial; scleroderma, systemic: CCN2
  disease cluster belonging to disease group unknown (Genetic Association Database)
diabetes, type 2; hypertriglyceridemic waist: AGT, APOC3, FABP2, GNB3, HNF1A, PPP1R3A
  disease cluster belonging to disease group metabolic (Genetic Association Database)
carcinoma, squamous cell; cocarcinogenesis; esophageal neoplasms; oesophageal neoplasm; squamous cell carcinoma: ADH1B, ALDH2
  disease cluster belonging to disease group cancer (Genetic Association Database)
cardiovascular diseases; psychomotor disorders: APOE
  disease cluster belonging to disease group cardiovascular (Genetic Association Database)
diabetes, type 2; lipoprotein: APOE, SCARB1
  disease cluster belonging to disease group metabolic (Genetic Association Database)
diabetes complications; hypertension; myocardial infarction: DNASE1
  disease cluster belonging to disease group cardiovascular (Genetic Association Database)
increased lung cancer risk: TP53
  disease cluster belonging to disease group cancer (Genetic Association Database)
coronary ischaemic syndrome: F2
  disease cluster belonging to disease group cardiovascular (Genetic Association Database)
kidney disease; vascular disease: IL10, IL2, IL6, TNF
  disease cluster belonging to disease group renal (Genetic Association Database)
cholesterol, hdl; hypoalphalipoproteinemia; triglyceride: PLTP
  disease cluster belonging to disease group metabolic (Genetic Association Database)
brain ischemia; intracranial thrombosis; ischemic attack, transient; migraine disorders; stroke: F2, F5, ITGB3, MTHFR
  disease cluster belonging to disease group cardiovascular (Genetic Association Database)
lipoprotein; antiphospholipid syndrome: APOH
  disease cluster belonging to disease group other (Genetic Association Database)
coronary artery disease and myocardial infarction: ACE
  disease cluster belonging to disease group cardiovascular (Genetic Association Database)
alpha 1-antitrypsin indicate a single origin for deficiency allele pi z: SERPINA1
  disease cluster belonging to disease group other (Genetic Association Database)
asthma; eczema; food hypersensitivity; hypersensitivity, immediate; respiratory sounds; rhinitis, allergic, seasonal: PTGDR2
  disease cluster belonging to disease group immune (Genetic Association Database)
helicobacter pylori eradication: IL1B
  disease cluster belonging to disease group infection (Genetic Association Database)
dna strand breakage: GSTM1, NAT2
  disease cluster belonging to disease group unknown (Genetic Association Database)
body mass; diabetes, type 2; glucose; birth weight: CDK4, CDKN1C
  disease cluster belonging to disease group metabolic (Genetic Association Database)

Collection: GAD Gene-Disease Associations
